TG(16:1(9Z)/20:4(8Z,11Z,14Z,17Z)/20:2n6)
Homo sapiens, Harmonizome dataset HMDB Metabolites of Enzymes

Link: http://www.hmdb.ca/metabolites/HMDB48972
Set type: metabolite
Association: protein-metabolite associations by manual literature curation
Measurement: association by literature curation

Genes (34):
- LIPE (lipase E, hormone sensitive type)
- DGAT2 (diacylglycerol O-acyltransferase 2)
- PNPLA4 (patatin like domain 4, phospholipase and triacylglycerol lipase)
- PLB1 (phospholipase B1)
- PNPLA3 (patatin like domain 3, 1-acylglycerol-3-phosphate O-acyltransferase)
- PNLIPRP1 (pancreatic lipase related protein 1)
- SLC27A1 (solute carrier family 27 member 1)
- MOGAT1 (monoacylglycerol O-acyltransferase 1)
- APOE (apolipoprotein E)
- MGLL (monoglyceride lipase)
- PNLIP (pancreatic lipase)
- APOA1 (apolipoprotein A1)
- APOC3 (apolipoprotein C3)
- CEL (carboxyl ester lipase)
- LPL (lipoprotein lipase)
- LIPC (lipase C, hepatic type)
- MTTP (microsomal triglyceride transfer protein)
- LIPF (lipase F, gastric type)
- CETP (cholesteryl ester transfer protein)
- CPT1A (carnitine palmitoyltransferase 1A)
- LIPG (lipase G, endothelial type)
- APOB (apolipoprotein B)
- CD36 (CD36 molecule (CD36 blood group))
- APOA5 (apolipoprotein A5)
- LIPA (lipase A, lysosomal acid type)
- CPT2 (carnitine palmitoyltransferase 2)
- CPT1B (carnitine palmitoyltransferase 1B)
- P4HB (prolyl 4-hydroxylase subunit beta)
- DGAT1 (diacylglycerol O-acyltransferase 1)
- MOGAT2 (monoacylglycerol O-acyltransferase 2)
- APOA4 (apolipoprotein A4)
- PNLIPRP2 (pancreatic lipase related protein 2 (gene/pseudogene))
- MOGAT3 (monoacylglycerol O-acyltransferase 3)
- CES1 (carboxylesterase 1)
